Transcription factor: OLIG3 (oligodendrocyte transcription factor 3)
Species: Homo sapiens
Database: ChEA3 tissue library, cervix
Content: genes co-expressed with the factor in samples of this tissue

Co-expressed genes (300):
RP11-744H18.1, RP1-152L7.9, CDY7P, RP11-131M6.3, RP11-733D4.2, OR5D18, CTD-2544L4.1, RP4-581F12.1, RP11-352B15.5, UBE2Q2P4Y, UBE2Q2P5Y, SPINT5P, AP000351.4, OR52J1P, RHBDL3, DEFB132, CTD-2014N11.1, AMMECR1LP1, OR7E117P, PDE1C, OR9I3P, FSCB, AC010975.2, RP11-1324A7.2, RP11-248E9.4,
GABRQ, RP11-410C4.2, RP11-329A14.2, RP11-11N6.1, RP11-302M6.4, ATP6V0CP2, TRAJ30, RP11-408A13.2, MYOCD, MTCO3P2, MTND4LP9, RP11-356O22.4, GGT8P, RANP9, RP11-1281K21.9, ST8SIA3, ANP32CP, MTATP6P24, AC013286.1, RPEL1, AC007312.3, AC016909.2, ZSWIM5P1, RP4-612C19.2, H3P26,
ARK2C, RP4-581O6.1, AC131056.6, RP11-460B17.1, COX6CP10, DUX4, RP11-692E14.1, AC013410.2, MIPEPP1, RAC1P7, FABP5P15, RP11-478C1.8, ZSCAN5DP, NUTM2HP, RP11-667M19.5, AC005351.1, GTF3AP1, MYL6P2, RP3-407E4.3, RP11-109M19.4, ATP5MFP6, RP11-382D8.3, RP11-927P21.12, RLIMP2, GABRB2,
RFKP1, AIG1P1, OR6W1P, RP11-927P21.6, TMEM72, MYBPH, PHB1P2, SNRPGP3, EIF4HP1, RP11-95J11.1, TBCAP2, RNF150, RP11-57B24.2, AC013410.1, MARCHF11, COX7A2P1, GTF2IP9, RP3-406A7.5, RP11-624D20.1, RP3-348I23.3, COX6B1P5, BANF1P1, PHF5AP1, RP11-764I5.1, CTC-830E23.1,
RP11-572M11.2, RP11-9M16.3, RP11-1042B17.4, AADACL3, RPS2P41, DPRXP3, TPM3P1, MROH5, BX072566.1, IGKV1OR2-108, AC083862.6, KRT8P4, CYCSP11, RP11-81B10.2, HSFX2, CTC-493P15.2, ALG3P1, SERBP1P4, RP11-114M1.3, FSTL4, MRPL35P1, KRT17P7, CYCSP48, RP4-592A1.2, PRPS1P2,
RP11-548K12.12, RP11-167P22.4, ATP5MC1P6, OR7E155P, RP11-241J12.1, ZNF29P, SEPTIN7P1, LDHAL6FP, GS1-531I17.2, POTED, ATXN7, ECM1P1, RP11-20I20.1, DDI2, LIN28AP1, CTD-2339M3.1, AC006987.4, OR5BH1P, RP11-692M12.5, MORF4L1P7, RP4-758J24.4, RP11-95I19.2, RP11-63A23.2, FCF1P4, AC005033.6,
RP11-457I16.4, UBE2CP1, CBX3P5, MINDY4, ARL5AP2, RP11-101O6.2, CTD-2228K2.2, CTC-432M15.3, C1orf146, AC127070.1, YPEL5P2, RP13-685P2.7, RP11-46A10.6, GATA1, H1-1, RP11-214K3.5, AC010132.11, FOXP1, AC079741.2, ANGPTL8, WFDC12, HNRNPA3P15, COLEC10, COX7CP1, SNX18P7,
SH3BP5, COX5BP2, RP5-1073F15.1, MED1, KCNIP3, RP11-629O1.3, CAMK1D, SLC13A4, OCLM, SPDYE21, RCVRN, AC023271.1, AC018634.9, DMRTC1, PEG10, HIPK2, RP11-12A20.11, MARK3P3, LL0XNC01-131B10.2, FBXW4P1, MFSD1P1, H2AZP4, RPS3P2, DMRTC1B, RP11-731C17.1,
AC114812.9, RP11-504G3.4, RP11-527L4.9, HS6ST3, MARK2P9, MORF4L1P1, COQ10BP2, EIF4BP5, OR4M1, TTC23L, TNMD, RP11-662B19.1, ZCCHC2, TCP11X1, RPL12P44, HOXB9, LRRC38, CTD-2017C7.3, RP11-19P22.10, RAP1AP, DADB-127H9.10, RP11-368P15.2, PTPRT, AL121578.7, RP11-8L18.2,
HDAC1P2, CTAGE14P, AC010878.3, RP11-328C8.2, BTF3L4P1, RP11-641C17.1, VSTM2B, NBPF2P, TEX38, CBLN3, TMPRSS6, RPS15AP10, DRC11, RP11-174N3.4, PLET1, FCF1P7, RP3-425C14.6, BP-2171C21.5, RP11-309L24.6, RPS27P16, PRRT2, RP11-512F24.1, FOSL1P1, CHODL, FADS2,
RP11-174O3.3, RP11-17P16.2, CHCHD4P3, SELENOV, BAGE5, NUTM1, WDR82P1, MTCYBP14, AVPR2, CTD-2138O14.1, RP11-82K18.2, RP11-726G23.12, INSRR, SH3GL1P1, RP11-240B13.2, PRAMEF22, RP11-255A11.4, RP4-814D15.1, COX6CP13, DNAI2, PIP5K1A, SORCS1, RP11-95P9.1, TBX20, CCT7P1,
PNMA5, KIF25, EBF1, RP3-497J21.1, RP11-697N18.2, RP11-1060J15.3, SLCO2A1, RBMS1P1, RP11-204M4.1, AURKC, RPS14P4, ADGRG4, RPS20P33, TMTC2, CACNA2D4, RP11-427P5.3, PIWIL3, MAP2K4P1, RP3-466I7.1, CTC-563A5.4, POGZ, HNRNPH1P1, SPRING1, SHMT1P1, OR10H2
